Kinase: TYK2 (tyrosine kinase 2)
Species: Homo sapiens
Database: KEA3, PhosphoSitePlus 2021 library
Content: substrates from PhosphoSitePlus

Substrates (5):
- TYK2 (tyrosine kinase 2)
- SIVA1 (SIVA1 apoptosis inducing factor)
- STAT3 (signal transducer and activator of transcription 3)
- RACK1 (receptor for activated C kinase 1)
- IFNAR1 (interferon alpha and beta receptor subunit 1)
